Organism: Danio rerio
Source: ZFIN single-gene phenotypes, by affected structure or process
Aspect: biological process

Genes whose perturbation gives this phenotype (7):
- tmc2a (transmembrane channel-like 2a): (decreased efficacy) tmc2a<vo72/vo72> ZDB-PUB-200507-4
- cdh23 (cadherin related 23): (process quality) cdh23<tc317e/tc317e> ZDB-PUB-110207-27
- tmc2b (transmembrane channel-like 2b): (decreased efficacy) tmc2b<sa8817/sa8817> ZDB-PUB-200507-4
- ctbp2l (C-terminal binding protein 2, like): (decreased process quality) nl1Tg + MO2-ctbp2l ZDB-PUB-110316-35
- chm (CHM Rab escort protein): (disrupted) chm<ru848/ru848> ZDB-PUB-040216-2
- get1 (guided entry of tail-anchored proteins factor 1): (decreased occurrence) get1<hi1482Tg/hi1482Tg>; nl1Tg ZDB-PUB-151125-15
- ap1b1 (adaptor related protein complex 1 subunit beta 1): (decreased process quality) ap1b1<t20325/t20325> ZDB-PUB-130425-2; (decreased process quality) ap1b1<t20325/t20325>; vo9Tg ZDB-PUB-130425-2; (decreased process quality) ap1b1<tm246a/tm246a> ZDB-PUB-130425-2

Phenotype: detection of mechanical stimulus involved in sensory perception of sound
The series of events involved in the perception of sound vibration in which the vibration is received and converted into a molecular signal.
Identifier: GO:0050910
Synonyms: detection of sound; hearing, sensory transduction of sound; perception of sound, detection of mechanical stimulus; perception of sound, sensory detection of mechanical stimulus; perception of sound, sensory transduction of mechanical stimulus; sensory detection of mechanical stimulus during perception of sound
Parent terms: is a nervous system process; is a detection of mechanical stimulus involved in sensory perception; part of sensory perception of sound
